Organism: Homo sapiens
Source: Harmonizome dataset NURSA Protein Complexes
Set type: protein complex
Association: protein-protein complex associations by identification of protein in complex recovered using IP-MS
Measurement: protein complex by immuno-precipitation followed by mass spectrometry

Genes (214):
CHD8 TRIP12 RPS2 RAB2A NUCLEOLIN SNRPB2 HSPA1B RPL21 RPL30 SRP14 HCFC1 RRBP1 DDX3Y SPTAN1 EEF1A1 SNRNP200 FBL GAPDH GTF3C2 RAVER1 PPP1CC WTAP RPL24 APTX RFC3
MAPKAPK2 RPL35 NOP9 EEF1A2 RFC1 SNU13 NMNAT1 ILF2 RPS8 GTF3C3 RPL6 EIF6 LRRC1 TUBB4B HNRNPA1 HNRNPH2 RPL11 DMAP1 TOP1 U2AF1 ARHGEF2 TARDBP SF3B1 ZDHHC14 NUMA1
SNRPD3 PTBP1 TMPO RPS25 HNRNPU RBM15 MKI67 HNRNPC SNRPA1 PCBP1 SF3B3 RBM39 EXOSC7 SRP68 MYH9 LYZ SMARCA1 PCBP2 MDC1 MAD1L1 ALYREF RPS3A RUVBL2 HSP90AA1 POLDIP3
DDX50 GTF3C5 RIF1 DDX17 RPRD2 ILF3 NOP10 SYNCRIP RPL27 DHX15 RPL23 RPS6 TOP1MT RBM14 RALY ELAVL1 FGA H1-1 TOP2B ALDOA HSP90AB1 NOL7 FLNA SPATS2L CSTA
HNRNPA0 EXOSC6 HDLBP EIF4G1 DYNLL2 SFPQ TRIM71 RPL23A HNRNPF GAR1 HSP90B1 RFC4 TXN PDXDC1 RFC2 RPL8 MYL6 DDX21 DDX5 RBM25 PNO1 DKC1 PHF8 HSPA8 FLNB
CNOT1 SPTBN1 TUBB HNRNPA3 PRPF8 NPM1 PDCD11 ZMYND8 MYH11 XRCC1 SYMPK HNRNPR DHX9 WDR5 NAT10 SEPTIN9 RPL3 PBRM1 H4C16 PIAS2 RPL7 EXOSC2 CLTC ACTL6A CLASP2
RPS4Y1 STAU1 ACTB RPL19 LIG3 RPL29 H2AC8 NOLC1 HSPA5 TUBB2A BCAS2 DUSP9 RFC5 LMNA DDX52 TOP2A TUBA3E CLASP1 PARP1 PRPF19 FN1 CHD4 RPL10 EFTUD2 RPL31
NOM1 PUF60 NHP2 EIF2S1 ACTC1 RPLP2 MYL9 RPL7A RPL4 RPL27A RPS16 IMP3 UBTF SNRPE CDC5L HNRNPM DDX18 RPS3 DDX47 MYH10 RPL18 RPS14 NOP58 EXOSC9 EXOSC10
RPS13 TUBAL3 PKP3 CCAR2 MATR3 BYSL GTF3C1 TUBA1B RUVBL1 MYL12A YBX1 RPLP0 NOP56 RPL22

Gene list: SC-6062 (RORA)
